GO term: beta-N-acetylhexosaminidase activity
Species: Bos taurus
Database: Gene Ontology annotations
Description: Catalysis of the hydrolysis of terminal non-reducing N-acetyl-D-hexosamine residues in N-acetyl-beta-D-hexosaminides.
Identifier: GO:0004563
Parent terms: is a hexosaminidase activity
Aspect: molecular function
Evidence codes: IBA biological aspect of ancestor; IEA electronic annotation; ISS sequence or structural similarity

Genes annotated directly (5):
- GM2A (ganglioside GM2 activator): enables, IEA
- HEXA (hexosaminidase subunit alpha): enables, IEA; ISS; IBA
- HEXB (hexosaminidase subunit beta): enables, IEA; IBA
- HEXD (hexosaminidase D): enables, IEA; ISS
- LOC786974 (beta-hexosaminidase subunit beta): enables, IEA
